sno(s)RNA catabolic process
Mus musculus, Gene Ontology annotations

The chemical reactions and pathways resulting in the breakdown of snoRNA, small nucleolar RNA, any of a class of small RNAs that are associated with the eukaryotic nucleus as components of small nucleolar ribonucleoproteins.

Identifier: GO:0016077
Synonyms: sno(s)RNA breakdown; sno(s)RNA catabolism; sno(s)RNA degradation
Parent terms: is a RNA catabolic process; is a sno(s)RNA metabolic process
Child terms with annotated genes: nuclear polyadenylation-dependent snoRNA catabolic process (2)
Aspect: biological process
Evidence codes: IBA biological aspect of ancestor; ISO sequence orthology; ISS sequence or structural similarity

Genes annotated directly (2):
- Nudt16l2 (nudix hydrolase 16 like 2): involved in, IBA
- Nudt16 (nudix hydrolase 16): involved in, ISS; IBA; ISO

Shown not to apply (1):
- Nudt16l1 (nudix hydrolase 16 like 1): involved in, IBA

Further genes annotated to more specific terms (2):
Exosc10, Zcchc7
